Organism: Arabidopsis thaliana
Source: Plant Cistrome DAP-seq (O'Malley et al. 2016)
Assay: DAP-seq on PCR-amplified, unmethylated leaf genomic DNA
Peaks: 2752
Target rule: peak summit from 1,000 bp upstream to 200 bp downstream of the gene start

Genes with a peak near their start (1048):
AT4G21216, AT4G16563, AT3G24750, ATL6, AT5G44585, LCR44, AT5G18525, ACBP2, UGT80B1, AT1G09680, AT1G75710, AT2G27780, CSLG3, RTV1, RSH3, AT2G41170, AT1G23724, AT1G03640, FYD, AT5G11930, AT2G23390, AT4G16680, HCC1, AT5G44910, AT1G69572,
AT3G14820, AT1G54217, AT3G21910, AT1G53110, LHT2, AT2G16050, AT1G49560, RALFL8, CIA2, PP2-A3, AT5G12280, UTR1, PORB, AT2G15950, AT3G50040, IAA1, AT5G50450, AT1G52200, AT4G13505, AT1G54420, AT5G16610, TADA, AT5G12270, AT5G64400, AT5G49860,
FRK1, EXL5, AGL80, PDF2.1, CYP94D2, AT5G25360, AT4G26230, BOP2, AT3G13000, CDS5, AT1G07040, LINC2, AT1G70150, WRKY29, AT1G53050, MTM2, AT3G44980, AT2G36410, AK-HSDH II, AT5G07940, P5CS1, AT5G66580, FZR3, AT5G02580, PER4,
AT1G24220, AT5G38520, AT1G31850, AT2G29970, AT4G26670, AT3G57440, AT2G01330, AT3G15750, AT5G52020, SPDS2, DIN10, CRK18, AT3G23260, AT1G14940, AT2G31370, ALD1, BGL2, AT2G23910, EMB2016, PHS2, CPL1, AT3G23910, TOC1, AT1G02760, UGT78D3,
CIPK1, AT4G03410, AT1G32030, ARV2, AT3G05440, AT2G05350, AT3G62160, AT3G62010, SUS4, AT3G57770, AT1G49220, CID9, UBQ13, WRKY56, AT4G36770, AT1G07650, AT1G13360, AT2G38510, HDA15, AT1G47810, MIR169j, LCR75, SNC4, AT3G60380, MTO2,
AT3G46400, AT1G62240, NBR1, YUC6, AT5G33421, AT3G56880, AT2G30660, CCL, ABF1, VGD1, AT2G36695, AT4G37175, CRF3, EXLB1, AT5G25420, AT5G09630, AT5G62865, AT3G11460, AT1G53039, AT1G16940, AT1G56400, MT1C, AT5G38212, AT3G27090, AT4G19740,
SWN, AT5G55856, MT2A, MPK1, AT5G26150, CID5, AT4G11040, LEA14, AT4G02750, NAC094, AT3G59750, AT2G41930, AT1G56418, AT4G24973, AT3G05932, PUX4, SHI, MIOX1, SBE2.1, AT4G18520, RABC2b, AT1G17665, AT1G32020, GPX6, AT1G13930,
AT1G02300, NAP12, AT5G30495, OTP84, MIR159b, AT2G15440, CCR1, AT2G25450, AT3G05193, AT3G50123, AT3G14320, PRR3, DHS, AT2G34990, ZIFL2, AT1G15590, AT3G61770, MYB118, LCR9, AT2G29170, SNC1, RD22, AT5G52330, AT2G19146, AT5G50500,
AT5G49525, KCS8, AT5G54970, CYP86C4, AT2G16365, AT5G23035, AT5G40290, AT3G11500, AT5G26670, AT4G33467, AT1G12660, AT2G22730, AT5G22920, AT2G23093, IQD28, AT4G18501, APRR2, GPT2, CRK12, CXXS1, FKF1, CBF1, RGXT3, AT2G40745, LCR19,
AMSH1, AT1G42960, AT4G30650, AT3G14030, AT1G42525, AT3G01310, TPR13, RbcX1, AT3G07830, AT4G21660, CPNIFS, AT2G29180, AT1G55950, AT5G12900, AT3G60910, TT4, AT5G10950, WLIM1, AT3G51400, AT4G12140, SQE2, AT2G40350, BG3, GN, TCP2,
AT1G60680, AT5G18540, AT5G13920, XTH28, AT1G53100, AT1G21090, AT2G42460, RING1B, AT4G22870, CYP72A10, AT2G04750, ABO5, AT5G15190, AT3G12830, AT5G08630, AT2G42660, VIN3, AT5G46520, AT1G14686, AT2G29320, AT1G57790, PDC2, UGT73C1, AT4G10500, AT3G58690,
AT3G59480, AT4G22235, AT5G57345, AT3G28680, MIR414, AT5G24370, LHCB4.3, SCO1, AT2G18220, AT1G07050, AT1G49460, AT3G61571, AT3G12915, AT3G10770, AT4G27652, AT3G19035, MIR416, CRK37, AT1G71000, AT1G54410, MPK7, CPSRP54, FIP1, AT5G25400, AT2G16490,
OTP51, PRR5, AT1G11210, AT5G10780, AT4G32800, AT1G22570, AT4G18422, AT1G35040, AT5G17500, EIF3B-2, AT1G01390, ABCG2, AT3G03272, AT3G57160, AT3G22961, GAMMA-VPE, AT3G28990, AT5G55650, ELF4, AT4G18850, AT4G33730, AT5G45450, STP14, CYCT1;3, PKT3,
AT5G40180, RLP54, AT5G65040, AT5G18990, AT5G51790, AT4G34950, AT3G16180, AT4G30670, AT2G42835, AT1G67470, AAR3, AT5G37560, TPPG, BRL3, AT1G71450, AT5G65305, AT1G68500, SEC3A, IAA5, AT3G47010, MEE14, AT2G45990, AT1G53450, GER3, AT5G15780,
AT1G02290, CYP71B11, AT1G50980, AT4G05460, AT5G12300, AT3G19330, AT4G11000, AT5G46260, NPQ1, AT1G25240, AT3G47020, AT2G20360, BBX28, CYP722A1, AT1G71370, AT5G03970, RHA1A, AT3G46390, AT2G29628, AT1G65481, AT3G06660, AT4G20362, AT1G68568, MYBL2, AT1G30350,
ADS2, BGAL4, PTAC17, CYP72A14, FTRA1, AT3G29075, AT1G76170, SDR5, AT2G23672, AT3G01860, PGM, COL9, HSFA8, TDR1, AT5G60390, AT4G39820, PGSIP5, AT2G27200, AT3G45242, LSM8, AT3G57120, AT2G22955, AT2G41415, AT3G28020, AT5G02240,
AT1G36060, AT3G60440, AT1G76210, AT5G25270, MEE69, XRN3, AT5G01880, LCR56, AT1G33940, ERD15, SEH1H, AT4G24644, AT1G30280, AT5G53045, AT4G34170, AT3G25410, VAMP713, AT2G17860, CIPK21, AT2G46060, AT5G17840, AT3G01960, AT3G28640, AT3G19030, AT5G38550,
GATL7, AT5G41320, SPL3, AT5G12960, emb2386, AT5G61920, ERD3, MEE16, AT5G43260, AT1G11925, AT4G08850, AT1G62310, IDD5, AT3G21755, AT3G49070, REV, GF14 PHI, AT5G06020, AT2G36470, AT1G60590, D27, AT4G30030, LCR36, AT4G12290, AT4G33980,
AT1G69250, CRF10, CYP718, HMGB3, PP2-A12, PLC1, AILP1, AT1G22767, AT5G38510, ASY1, AT5G17340, AT5G41690, AT3G02250, AT3G47920, SYP21, MSRB7, RTFL11, GI, CHL, AT5G59100, AT2G04100, AT5G36240, AT4G21366, NIMIN1, AT5G14730,
AIF1, AT1G48560, NAGS2, APS4, AT3G46666, SLD1, AT1G67460, AT5G03490, AT4G28930, CKX2, GLL22, AT3G15440, AT5G59950, AT1G28140, AT3G26910, TPS10, AT3G58795, FQR1, RGP1, LCR73, HTB9, MSRB5, AT4G26225, AT4G13490, XBAT35,
ATI2, AT4G28920, AT1G69825, PFK7, AT2G45180, GSL05, AT2G06090, IDH1, AT2G01300, AT3G55573, AT1G12080, AT5G23850, AT4G20830, SOL1, PLA2A, AT1G03230, AT2G31140, AT4G26485, AT4G05230, AT1G71460, cdc2cAt, LHCA4, SYP31, TRANS11, UPP,
AT3G18580, UBC8, ARF11, AT2G01818, AT5G63940, WIN1, AT5G43920, RTFL21, RABG3d, UNE11, PIN1AT, AT3G19360, AT3G28880, AT3G16560, LZF1, AT2G34030, AT2G47870, AT4G10695, AT4G14305, IPT4, AT1G16840, AT4G32190, AT4G03740, PANK2, CP29,
CBF2, LCR69, AT2G24240, AT5G18750, AT4G03610, AT3G31430, AT1G75810, scpl29, AT5G51570, AT1G70640, AT3G28550, TPS03, VGT1, AT1G21695, AT2G27500, HA1, AT3G59940, AT3G43240, COR15B, VLN4, CYCJ18, AT1G67390, ACR5, AT1G13720, RL1,
BBX29, AT1G47940, SULTR2;1, AT4G33920, UBQ3, AT3G49770, CDC6, AT5G39580, AT3G59350, AGL6, AT3G27425, AT5G14360, AT3G62940, AT2G33830, AT1G49900, AT2G27260, AT1G73655, LCR72, VATG3, AT2G20070, DOF4.3, TUB4, AT2G30220, MEE51, AT5G52840,
AT1G75800, RL6, AT2G41670, LEA3, LUL3, KUP9, AT2G37220, AT1G19170, AT3G01260, AT5G08690, AT4G32340, AT5G65300, AT4G31330, BBX13, EMB2786, AT5G44345, AT3G04550, LCR42, BPC2, AT2G34890, ASG8, ASL15, AATP1, MAML-4, AT3G44280,
AT3G56030, AT5G39581, AT2G34700, DFL2, RAN1, AT2G40081, CYP71B25, THIC, AT5G11840, PEN3, AT5G62360, AT1G32860, AT3G50940, SVR7, AT1G64470, AT5G46650, AT3G11505, ABCB28, NAC046, AT3G11590, TS1, GR-RBP2, PRH75, AT5G37470, MIR166g,
WRKY42, YUC10, AT2G21580, DIR5, ABCI8, AT1G68390, ENODL5, AT3G07760, AT1G29180, AT3G24870, AT1G06470, AT5G48480, MYB64, EGY1, INT3, AT4G34920, AT1G15125, AGL43, ASG1, AT1G75640, AT2G03930, AT1G78500, AT4G28770, AT5G46040, MC6,
AT1G03760, AT1G21680, AT4G03620, RBL, FTRA2, WNK9, TZP, AT1G74490, MIR396a, AT1G26797, AT5G03480, AT4G39830, AT5G02000, FLA10, AT3G43710, AT2G26940, AT1G69818, AT4G26810, AT2G17880, OPT9, SUMM2, Lhca5, OFP9, CYP707A1, AT3G13120,
MIR828, AT3G15450, AT3G55580, HHP4, BET9, AT3G27880, AT2G19582, AT1G19160, AT4G16960, AT2G35736, AT4G37190, TUB9, AT3G28715, AT5G63070, LOH2, AT3G02290, AT4G03600, TOE3, AT5G10625, AT2G11891, AT4G14260, SNRK2.2, AT5G24210, AT1G47786, ETR2,
AT3G50120, JMJD5, AT3G30456, AT1G12663, AT1G50790, AT2G02490, AT4G04775, AT2G11522, ACD32.1, AT4G39190, AT2G45020, CNX2, OTLD1, AT5G44260, RD19, CHUP1, BUB3.2, EMB1968, AT3G43750, TCP17, MYB119, AT1G65352, AT4G39760, PLA2-BETA, CDS1,
AT5G14370, AT5G04347, TSD2, AT4G24420, PCN, AT1G31090, AT1G61095, AT1G71480, AT1G53460, AT1G49180, EMB2777, sks18, AT1G64150, AT4G28775, AT1G51900, CYP705A25, AT3G59340, AT2G46580, AT3G63006, AT5G51390, ATPMEPCRC, AT5G62910, DREB2B, AT1G73210, SUC2,
ML4, SHA1, AT2G21340, AT1G26450, ABCD1, AT2G27950, MIR397b, SLAH4, FPF1, AT5G48900, AT3G03852, BPS1, AT4G28815, SP1L1, AT1G19370, A/N-InvC, AT2G21210, AT1G35035, AT1G35510, COR27, AT1G55000, AT3G22230, TAG1, AT2G27660, AT5G03930,
GDU5, MET1, AT5G44150, AT5G10340, AT5G11325, OZF2, AT1G65483, AT1G21830, AT1G04570, iqd15, AT4G22592, AT2G20350, TBL39, AT4G35840, AT1G19960, AT5G61590, AT1G53420, PP2-B2, AT1G44080, AT5G54930, AP19, MAP1C, AT1G21835, LDL2, NF-YC7,
AT1G26920, AT3G26880, AT5G37475, AT5G10080, MIR169i, AT5G49334, AT3G47800, AT5G09620, E13L3, AT1G52360, AT1G73940, AT3G45670, UMAMIT43-psi, DOF4.7, AT3G61720, AT2G08986, AT5G61910, AT2G25730, AT1G44050, SP1L5, AAO3, WCRKC1, AT1G56300, AT1G68552, MIR777,
AT1G20070, SCRL18, UGT75B2, AT3G66654, AT1G64710, MIF2, PLDP1, AT3G16040, LAC12, AT3G13610, AT3G10780, AT5G63990, AT2G16586, AT2G32280, AT4G13790, AT2G39920, AT2G15960, AT5G59350, AT2G25185, AT2G15260, CYP81D5, AT4G26910, AT1G54640, AT2G32520, AT3G23060,
AT1G74150, AT5G26250, AT4G01240, AT3G44710, AT1G66460, AT4G29250, AT5G16430, AT3G21650, PRR9, AT3G46630, AT1G01471, AT2G16620, AT5G39120, AT2G45850, AT1G13160, AT3G53990, HIPP21, RTFL2, AT1G17410, AT3G15740, sks5, AT2G12900, AT1G31220, AT5G66053, AT5G10070,
EB1a, AT3G06410, AT1G07135, EHD2, AT1G75650, AT2G42365, NIG, AT1G70770, BBX8, TMK1, MIR857, GRIK1, ATC, ROT3, ATHAL3B, AT4G37170, SHP1, MYB41, AT5G66675, AT1G48090, AT5G36260, PEL1, AT5G61620, AT1G61260, AT5G57640,
AT5G49380, AT2G46540, AT3G01850, AT1G31990, AT5G42203, AT2G22030, AT2G12475, GATA20, GRP7, AT3G24510, RR19, AT2G36950, AT1G14460, AT1G28060, AT1G35150, ZIP10, EHB1, AT4G13040, ENODL18, PTB2, AT1G31270, MIR319c, AT5G51090, AT5G03250, RAC2,
HB32, LKP2, AT1G76590, AT1G68820, MYB84, AT3G19320, EXO70A2, AT3G27210, AT2G02590, ABI2, EPR1, AT1G57710, AT4G02910, AT3G27870, CYP71B22, AT5G46720, AT5G03640, AT3G11850, CRK19, GATA5, AT3G30845, COPT3, AT3G60961, KNAT5, PUM18,
AT1G15757, AT5G64395, AT2G03560, AT2G39860, AT5G23240, AT5G57790, TKPR2, JAL34, SCPL19, AGP31, DND1, AT5G49120, AT2G28510, AT3G22150, LETM1, AT1G77220, AT1G56610, AT1G70650, ADT4, AT5G38350, AT2G35733, FLS1, HSFA6B, TFIIB, AT3G42970,
CYP96A10, AT4G08530, AT1G47540, AT1G31040, AOP1, NHL3, EMB3111, MLP329, BGLU34, AT4G23460, emb1644, AT2G23348, BOR1, AT2G37200, AT5G48270, scpl21, AT1G14470, AT1G62070, ATG8D, AT1G05550, AT1G76350, GRF13, AT5G39240, BIP1, AT4G14270,
AT1G51610, AT1G20030, AT3G49550, DREB2A, ASAT1, AT3G48745, AT1G44835, DIS2, AT5G19810, AT1G05291, PWD, PCL1, SAG20, RAP2.2, AT3G46700, AT2G01023, GSTF9, PHT1;2, SUVH2, AT2G40130, AT2G21130, HTR12, C/VIF1

Regulon: LCL1 binding targets
Family: MYBrelated
Product: LHY/CCA1-like 1
GEO sample: GSM1925525
